Disease: familial hyperlipidemia
Species: Saccharomyces cerevisiae S288C
Database: Alliance of Genome Resources disease annotations
Description: A lipid metabolism disease that is characterized by elevated levels of lipids in the blood.
Identifier: DOID:1168
Synonyms: familial hyperlipoproteinemia; hyperlipemia; hyperlipemias; hyperlipidaemia; hyperlipidemia; lipemia
Parent terms: is a lipid metabolism disorder; is a Dyslipidemias
Child terms with annotated genes: familial combined hyperlipidemia (3); Hypercholesterolemia (6); Hyperlipoproteinemias (5)
Evidence codes: IEA electronic annotation

Associated genes (42):
- ROD1 (Rod1p): implicated via orthology, IEA based on TXNIP (Hsa)
- SOD2 (superoxide dismutase SOD2): implicated via orthology, IEA based on SOD2 (Hsa)
- LRO1 (phospholipid:diacylglycerol acyltransferase): implicated via orthology, IEA based on Lcat (Rno)
- HSP60 (chaperone ATPase HSP60): implicated via orthology, IEA based on HSPD1 (Hsa)
- TYE7 (Tye7p): implicated via orthology, IEA based on SREBF2 (Hsa) | marker via orthology, IEA based on SREBF2 (Hsa), Srebf1 (Rno), Srebf2 (Rno)
- CDC19 (pyruvate kinase CDC19): marker via orthology, IEA based on Pklr (Rno)
- CSR2 (Csr2p): implicated via orthology, IEA based on TXNIP (Hsa)
- HMG2 (hydroxymethylglutaryl-CoA reductase (NADPH) HMG2): marker via orthology, IEA based on Hmgcr (Rno) | implicated via orthology, IEA based on HMGCR (Hsa), Hmgcr (Rno)
- ROG3 (Rog3p): implicated via orthology, IEA based on TXNIP (Hsa)
- HFA1 (acetyl-CoA carboxylase HFA1): marker via orthology, IEA based on Acaca (Rno), Acacb (Rno)
- SNF12 (Snf12p): marker via orthology, IEA based on Smarcd1 (Rno)
- STE4 (G protein subunit beta): implicated via orthology, IEA based on GNB3 (Hsa)
- YOL075C (uncharacterized protein): implicated via orthology, IEA based on ABCG8 (Hsa)
- STE6 (ATP-binding cassette a-factor transporter STE6): implicated via orthology, IEA based on ABCB1 (Hsa)
- TOR1 (phosphatidylinositol kinase-related protein kinase TOR1): implicated via orthology, IEA based on Mtor (Rno)
- ECM14 (putative metallocarboxypeptidase): marker via orthology, IEA based on CPB2 (Hsa)
- PHO8 (alkaline phosphatase PHO8): marker via orthology, IEA based on Alpl (Rno)
- ALY1 (Aly1p): implicated via orthology, IEA based on TXNIP (Hsa)
- HMG1 (hydroxymethylglutaryl-CoA reductase (NADPH) HMG1): marker via orthology, IEA based on Hmgcr (Rno) | implicated via orthology, IEA based on HMGCR (Hsa), Hmgcr (Rno)
- ZWF1 (glucose-6-phosphate dehydrogenase): marker via orthology, IEA based on G6pd (Rno)
- ACC1 (acetyl-CoA carboxylase ACC1): marker via orthology, IEA based on Acaca (Rno), Acacb (Rno)
- HEM3 (hydroxymethylbilane synthase): marker via orthology, IEA based on HMBS (Hsa)
- OLE1 (stearoyl-CoA 9-desaturase): marker via orthology, IEA based on Scd (Rno)
- DGA1 (diacylglycerol O-acyltransferase): marker via orthology, IEA based on Dgat2 (Rno)
- HMS1 (Hms1p): implicated via orthology, IEA based on SREBF2 (Hsa) | marker via orthology, IEA based on SREBF2 (Hsa), Srebf2 (Rno)
- TOR2 (phosphatidylinositol kinase-related protein kinase TOR2): implicated via orthology, IEA based on Mtor (Rno)
- YBR053C (regucalcin): implicated via orthology, IEA based on Rgn (Rno)
- RPS12 (40S ribosomal protein eS12 RPS12): marker via orthology, IEA based on Rps12 (Rno)
- PYK2 (pyruvate kinase PYK2): marker via orthology, IEA based on Pklr (Rno)
- GLR1 (glutathione-disulfide reductase GLR1): implicated via orthology, IEA based on Gsr (Rno)
- AAH1 (adenine deaminase): marker via orthology, IEA based on Ada (Rno)
- RSC6 (Rsc6p): marker via orthology, IEA based on Smarcd1 (Rno)
- GFA1 (glutamine--fructose-6-phosphate transaminase (isomerizing) GFA1): implicated via orthology, IEA based on GFPT1 (Hsa) | marker via orthology, IEA based on Gfpt1 (Rno)
- YMR085W (uncharacterized protein): marker via orthology, IEA based on Gfpt1 (Rno) | implicated via orthology, IEA based on GFPT1 (Hsa)
- ERG11 (sterol 14-demethylase): marker via orthology, IEA based on Cyp51 (Rno)
- LTP1 (tyrosine protein phosphatase LTP1): implicated via orthology, IEA based on ACP1 (Hsa)
- YMR084W (putative glutamine--fructose-6-phosphate transaminase): marker via orthology, IEA based on Gfpt1 (Rno) | implicated via orthology, IEA based on GFPT1 (Hsa)
- RIM8 (Rim8p): implicated via orthology, IEA based on TXNIP (Hsa)
- LDB19 (Ldb19p): implicated via orthology, IEA based on TXNIP (Hsa)
- ECM21 (Ecm21p): implicated via orthology, IEA based on TXNIP (Hsa)
- FAT1 (long-chain fatty acid transporter FAT1): marker via orthology, IEA based on Slc27a1 (Rno)
- ALY2 (Aly2p): implicated via orthology, IEA based on TXNIP (Hsa)

Further genes annotated to more specific terms (5):
PRB1, RRT12, YNR064C, GUT1, YSP3
